Gene list: Necrotizing enterocolitis in fetus OR newborn
Species: Homo sapiens
Database: Enrichr library DisGeNET
Set type: genes associated with a disease
Resource: https://www.disgenet.org

Genes (73):
DEFB4B, FCN1, CRP, SLC10A2, SMAD7, TLR9, IL6, XBP1, ASCL1, CLDN2, TIMP1, NOS1, DEFB103B, CXCL8, OCLN, TRIM21, CPS1, CLDN4, VEGFA, IL1A, HMOX1, DEFA5, NOS2, EGFR, ASL,
TOLLIP, DEFB103A, BECN1, SMAD2, SIGIRR, FABP6, PRODH, IL17A, HBEGF, CXCL1, IRF6, GOT2, BCL2, IL1B, HMGB1, TGFB2, TLR4, HSPA4, MAP3K5, STAT3, NOD2, ATG7, CASP3, EGF, TMPRSS11A,
ATG16L1, IL4, MMP3, TGFB1, TNF, RORC, IL5, FABP1, BNIP3, MBL2, IL13, HGF, EPO, DEFB4A, IRAK3, ARG1, MYD88, IL23R, RAG1, FABP2, MAPK8, S100A12, DIABLO
